Organism: Rattus norvegicus
Source: miEAA, GO Annotations indirect mature

microRNAs (7):
rno-miR-181a-5p, rno-miR-30a-5p, rno-miR-30b-5p, rno-miR-30c-5p, rno-miR-34a-5p, rno-miR-7a-5p, rno-miR-7b

microRNA set: double-strand break repair (GO:0006302)
